Transcription factor: ZMAT4 (zinc finger matrin-type 4)
Species: Homo sapiens
Database: ChEA3 tissue library, ovary
Content: genes co-expressed with the factor in samples of this tissue

Co-expressed genes (300):
TRHR, TRIM43CP, GRIN3A, ECT2L, CTNNA3, SORCS3, MMP8, IGKV1OR10-1, ANKRD20A8P, CC2D2B, SI, RGPD8, PLSCR5, OR8A1, CSMD3, OR4F17, OR4F7P, GSTA12P, SPATA31D3, AMBN, NF1P1, OR4F3, NBPF6, OR52B2, SPDYE15,
OR6K4P, OR51D1, ADGRG4, MUC7, OR14C36, BMX, KRABD5P1, POTEH, SPATA31D4, MUC17, SULT1C3, RP11-45D17.1, PTPN20, ADGRV1, ADAM7, KRTAP21-2, POTEB2, PARGP1, OR6C4, DPPA3P2, DEFB108A, RP11-755J8.1, OR5K3, RP11-481N16.1, MORC1,
IGKV1OR1-1, PPIAL4E, RP11-294C11.9, DGAT2L6, ATP13A5, RGPD4, RP11-294C11.8, MROH9, OR6C2, BMS1P2, RP11-294C11.1, OR52N1, OR10K1, RP11-403I13.4, OR4X1, GSTA6P, DEFB108D, OVOS2P, RGPD3, OR4A47, REXO1L2P, OR2T5, AC104389.32, DEFB109B, FRMPD2B,
OVCH1, AC093642.5, TPTE2, CR848007.2, FRMD7, REG1B, RP4-614C10.4, DNAH8, CH17-264B6.4, OR5K4, TAS2R16, OR2T3, LIPM, LACRT, OR10W1, TNNI3K, SPMIP7, PDE6C, IL22, ASIC5, GLT6D1, OR10J4, DAZL, RP11-667F9.1, PSMA8,
ASAH2, RP13-157F18.2, MCF2, RP11-294C11.11, ITPRID1, PLCZ1, OR52B4, RP11-294C11.7, OR10A5, GOLGA6L6, ANKRD20A1, NPSR1, OR52J3, RGPD1, DEFB109A, SEMG1, SLC9B1P4, TMIGD1, OR12D1, OR52D1, OR10J1, OR4F4, OR2T2, WFDC9, OR10K2,
CDH12P2, POTEB3, GRXCR1, CTBP2P1, OR4K5, OR6C3, NBPF25P, SLC9C1, FABP9, OR4C5, MTCO3P23, OR4C10P, OR4F21, TG, SLCO6A1, TAS2R7, C18orf63, CYLC1, IGKV2-26, CH17-13I23.1, RIT2, OR6K3, OR4K13, TSBP1, OR2T6,
IFNA4, TACR3, UBTFL5, OR52A4P, PPIAL4F, SSU72L3, LRTM3, BMS1P10, MGAM2, OR2M1P, NF1P2, LPA, CNTNAP5, KRTAP20-3, OR4Q3, OR52I2, OR4H12P, OR2H1, OR2T4, UGT2B28, GPRC6A, AC068279.3, PPP1R3A, DEFB106B, RP11-626K17.5,
USP17L11, OR51G1, GABRR3, OR1L4, RP11-1396O13.14, FAM106C, OR2M3, NBPF9, CPO, RP11-358N4.6, SPATA31D5P, SPANXN4, KIR3DL1, SAXO1, ANKFN1, TMCO5A, KLHL1, OR10J3, RP11-144A16.3, NXPH1, RP3-401D24.1, MBD3L5, SDR16C6P, ELSPBP1, TAS2R8,
LUZP4, LRRC37A4P, SLC9C2, CT55, CUBNP1, RP11-652G5.2, API5P2, OR8B12, RP11-72M10.2, FABP12, SLC9B1P3, TNP1, PTPN20CP, SPINT4, OR8G5, UGT2B25P, UOX, OR2T33, ZC2HC1B, HNRNPA3P4, TARDBPP2, MYO1H, PRAMEF4, BCLAF1P2, ZP2,
OR4K11P, DDX4, ANKRD20A17P, GYPB, POTEG, ELAVL4, ROPN1, ERVV-1, RFX6, CNTN6, DEFB105B, UBTFL3, GNAT3, UBTFL2, FAM90A24, SLC9B1P2, TMPRSS11F, SMG1P5, ZNF72BP, AMY2A, PLPPR5, GUCY2F, CPA6, RP11-163O19.10, CMA1,
TOPAZ1, MROH2B, SLC25A31, SMG1P4, RP4-614C10.3, ADH5P4, REXO1L6P, FER1L6, WDR49, IGKV2D-26, ANKRD31, TCP11X3P, NPIPB9, OR52K1, DEFB128, ZPBP, OR2AK2, ANKRD30B, OR4C13, RP11-656G20.1, LGALS16, DEFB121, ABBA01000934.1, SPANXN3, OR6C75,
UGT2B24P, MGAT4D, LRRC72, HNRNPCL2, OR9K2, RP11-96F8.1, OR8D1, PRAMEF27, OR13C5, TAS2R9, BP-2189O9.2, BPIFC, FBXO47, UGT2B11, RP11-1378G18.1, OR52E6, GOLGA8F, OR4K8P, DNAH12, NHLH2, OR56B2, SLC15A5, TRIM53CP, TPTE, TRIM75
